Gene list: PMC8724844-bt-30-1-98-supple2.xlsx-Hallmark pathways-STAT5A STAT5A
Species: Homo sapiens
Database: Enrichr library Rummagene transcription factors
Study: PMC8724844
Set type: gene sets mined from supplementary tables of open-access papers
Resource: https://rummagene.com/

Genes (24):
COPA, SLC25A1, TPD52L1, ACOX1, MPZL2, PDHA1, PIM1, FXN, TIMP2, GPR3, CDH13, EIF3D, TUBB2B, RHOH, DNAJA1, ARHGAP29, BMP1, ONECUT1, SDHC, XRCC3, STAG1, RRP9, NHP2, AXL
